Organism: Mus musculus
Source: SMPDB, Enrichment Map gene sets
Note: members projected from human orthologs

Genes (24):
- Psph (phosphoserine phosphatase)
- Sds (serine dehydratase)
- Shmt2 (serine hydroxymethyltransferase 2 (mitochondrial))
- Gars1 (glycyl-tRNA synthetase 1)
- Dld (dihydrolipoamide dehydrogenase)
- Glyctk (glycerate kinase)
- Alas1 (aminolevulinic acid synthase 1)
- Cth (cystathionine gamma lyase)
- Phgdh (3-phosphoglycerate dehydrogenase)
- Aldh2 (aldehyde dehydrogenase 2, mitochondrial)
- Shmt1 (serine hydroxymethyltransferase 1 (soluble))
- Srr (serine racemase)
- Gnmt (glycine N-methyltransferase)
- Sars1 (seryl-tRNA synthetase 1)
- Maoa (monoamine oxidase A)
- Gamt (guanidinoacetate methyltransferase)
- Gatm (glycine amidinotransferase (L-arginine:glycine amidinotransferase))
- Sardh (sarcosine dehydrogenase)
- Dmgdh (dimethylglycine dehydrogenase precursor)
- Gcat (glycine C-acetyltransferase (2-amino-3-ketobutyrate-coenzyme A ligase))
- Amt (aminomethyltransferase)
- Gldc (glycine decarboxylase)
- Psat1 (phosphoserine aminotransferase 1)
- Agxt (alanine-glyoxylate aminotransferase)

Pathway: Dimethylglycine Dehydrogenase Deficiency
Identifier: SMP0000484
